Organism: Nakaseomyces glabratus CBS 138
Source: Candida Genome Database phenotype annotations

Genes whose perturbation gives this phenotype (11):
- ADA2 (chromatin-binding transcription regulator ADA2): null, homozygous diploid, classical genetics PMID:29311082
- CWH41 (mannosyl-oligosaccharide glucosidase): null, haploid, large-scale survey PMID:24945925
- HAP1A: null, haploid, large-scale survey PMID:24945925
- DAP1 (Dap1p): null, haploid, classical genetics PMID:23496820
- SSD1 (mRNA-binding translational repressor SSD1): null, haploid, large-scale survey PMID:24945925
- KTR2 (mannosyltransferase KTR2): null, haploid, large-scale survey PMID:24945925
- VPH2 (Vph2p): null, haploid, classical genetics PMID:30673768
- KTR6 (putative mannosyltransferase): null, haploid, large-scale survey PMID:24945925
- CYB5 (Cyb5p): null, haploid, classical genetics, mutation in a resistant strain reduces tolerance PMID:41891695
- SLT2 (mitogen-activated serine/threonine-protein kinase SLT2): null, haploid, large-scale survey PMID:24945925
- SNQ2 (pleiotropic drug resistance family ABC transporter): null, haploid, classical genetics PMID:18312269

Phenotype: resistance to chemicals: decreased (voriconazole)
Parent terms: is a resistance to chemicals: decreased
